GO0010812 negative regulation of cell substrate adhesion
Mus musculus, miEAA, miRWalk GO mature

microRNAs (6):
mmu-miR-31-5p mmu-miR-29a-3p mmu-miR-146a-5p mmu-miR-29b-3p mmu-miR-34a-5p mmu-miR-184-3p
